# cortical cytoskeleton organization (GO:0030865)

Organism: Mus musculus
Source: miEAA, GO Annotations indirect mature

microRNAs (7):
mmu-miR-124-3p mmu-miR-5101 mmu-miR-450b-3p mmu-miR-149-5p mmu-miR-19b-3p mmu-miR-3100-5p mmu-miR-1264-3p
